regulation of calcium ion import
Canis lupus familiaris, Gene Ontology annotations

Any process that modulates the rate, frequency, or extent of the directed movement of calcium ions into a cell or organelle.

Identifier: GO:0090279
Parent terms: is a regulation of calcium ion transport
Regulates: regulates calcium ion import
Child terms with annotated genes: positive regulation of calcium ion import (8); negative regulation of calcium ion import (1); regulation of calcium ion import across plasma membrane (2)
Aspect: biological process
Evidence codes: IEA electronic annotation; ISS sequence or structural similarity

Genes annotated directly (1):
- CTNNB1 (catenin beta 1): involved in, IEA; ISS

Genes annotated directly: involved in, IEA (4):
PKD2, EGF, CAV3, HOMER1

Further genes annotated to more specific terms (10):
CXCL12 GCG GRM6 LGALS3 PDGFB PDGFRB PRNP SLC30A1 STC1 TRPV2
